Gene list: MP:0003140 dilated heart atrium
Species: Mus musculus
Database: Enrichr library MGI Mammalian Phenotype 2017
Set type: genes associated with a phenotype

Genes (32):
- Fkbp1a (FK506 binding protein 1a)
- Tbx5 (T-box 5)
- Ighmbp2 (immunoglobulin mu DNA binding protein 2)
- Abl1 (Abl proto-oncogene 1, non-receptor tyrosine kinase)
- Irx4 (Iroquois homeobox 4)
- Hey2 (hairy/enhancer-of-split related with YRPW motif 2)
- Kidins220 (kinase D-interacting substrate 220)
- Ly6e (lymphocyte antigen 6 family member E)
- Zfpm2 (zinc finger protein, multitype 2)
- Vcan (versican)
- Nkx2-5 (NK2 homeobox 5)
- Htr2b (5-hydroxytryptamine (serotonin) receptor 2B)
- Cyp51 (cytochrome P450, family 51)
- Epha3 (Eph receptor A3)
- Erbb2 (erb-b2 receptor tyrosine kinase 2)
- Mrtfa (myocardin related transcription factor A)
- Th (tyrosine hydroxylase)
- Rxra (retinoid X receptor alpha)
- Nrp1 (neuropilin 1)
- Myoz2 (myozenin 2)
- Ntf3 (neurotrophin 3)
- Ackr3 (atypical chemokine receptor 3)
- Pdgfrb (platelet derived growth factor receptor, beta polypeptide)
- Fgf16 (fibroblast growth factor 16)
- Lmna (lamin A)
- Gys1 (glycogen synthase 1, muscle)
- Tbx20 (T-box 20)
- Fbn1 (fibrillin 1)
- Myh6 (myosin, heavy polypeptide 6, cardiac muscle, alpha)
- Hdac7 (histone deacetylase 7)
- Osr1 (odd-skipped related transcription factor 1)
- Gata4 (GATA binding protein 4)
